# IRX5 (iroquois homeobox 5)

Organism: Homo sapiens
Source: ChEA3 tissue library, colon
Content: genes co-expressed with the factor in samples of this tissue

Co-expressed genes (300):
ASPNAT, IRX3, MEX3A, ZBTB12, HNRNPA1, NONO, ANKRD13B, NUDT11, TUBB, NT5DC2, ZNF48, TFAP2B, SEPHS1, CELSR2, POU3F3, COL26A1, MZT1, HOXC11, SCML2, SV2A, TENM2, BSN, PODXL2, DLL3, KIF1A,
CSPG5, ASIC1, SNAP25, WNT7B, SEPTIN3, RP11-834C11.12, LDHB, CERS1, PPM1E, GAPDH, EFNB3, PAX9, CDK4, CADM4, SMIM45, HOXC10, ADGRB2, PJA1, ELAVL2, FAM222A, CBX2, SMARCD1, RAN, SOX1, LLGL1,
PHGDH, SUV39H1, SLAIN1, MAGEL2, MYT1, HOXC8, ZNF391, TPX2, CAMKV, PLXNA1, ILDR2, PAX6, POLE3, ZMYM3, MSI1, GPR173, IGFBPL1, JPT2, PSRC1, APLP1, TUBB2B, SNRPB, IPO5, RUMY4, RCOR2,
SLIT1, FNDC5, SPSB4, SBK1, SHISA7, PPM1G, TUBA1B, RRM1, IPO7, TOMM34, NKAIN1, PAICS, MCM2, AGBL5, PATZ1, GPC2, ANP32E, DLX1, RIMS4, TFDP1, MAGEF1, SOX2, PLPPR3, SIGMAR1, ENTR1,
KDM1A, HMGB3, GNG3, FOXM1, PA2G4, SLC1A3, HOXC4, ADGRA1, PDRG1, GINS1, FGFBP3, SMARCA4, CENPH, TMEFF1, CENPVL1, RP11-141O19.1, CDK2, PIP4K2B, TOMM20, PAX3, EFTUD2, CCT7, SMC1A, CDK5R1, GDF1,
WASF1, GOLGA2P7, MSH2, HMGB1, SALL2, PRDX2, NUDT5, SYT4, POU4F1, AHCY, SERBP1, BOD1, DBNDD1, RP11-573D15.1, DISP3, SHMT2, RCC1, TEDC2, RASL10B, CELSR3, NHLH1, SET, SCRT1, RP11-216N14.5, UNCX,
DPYSL5, IGLON5, E2F1, KIF5C, RHBDL3, YTHDF1, PHF21B, PCBP4, ENO2, RP11-472B18.1, KHDRBS1, GPR50, IRX1, NKAIN4, PRR36, DPYSL4, CT45A11P, CELF3, ATP1A3, HOXC6, RP5-935K16.2, NEFL, SCRT2, CCNB1IP1, CRMP1,
TUBA1A, HOXC13, TSN, CENPA, ZIC3, MGAT5B, AMER1, WDR5, SSB, SOX3, NOP2, FAM219A, HOXC12, CACNG7, PHF6, CCDC160, ZMYND19, C4orf46, LGALS7, LHX3, SSRP1, KRT37, LBX1, KIF3C, FAM171A2,
FAM181A, CASTOR3P, CENPO, PHF8, KPNA2, TNPO2, ODAD4, CKAP2, TMSB15A, PHC1P1, NAP1L1, PRMT1, TRAP1, STMN1, APC2, IFIT1P1, TTYH1, MORF4L2, DCX, PAX7, TRAPPC13P1, NUDT15, CCT4, MEGF10, GDF3,
CCNJ, NANOGNBP3, GDF11, HJURP, TAGLN3, SOX21, PTGES3, NASP, SLC32A1, VANGL2, QSOX2, WASF3, CDC7, NAT14, FBLL1, FTSJ1, DBIL5P, GNL3LP1, IGDCC3, ZIC4, CSTF2, MSANTD3-TMEFF1, ANP32A, TCF3, ZNF711,
WDCP, RPL10, GDAP1L1, CRYGC, FBL, BTBD17, NPM1, LRRN1, UBA1, MAD2L1, FZD10, RAD54L, HPDL, TMEM151B, RPRM, NEUROD4, RNPS1, BMI1, HNRNPA0, PSMD3, CCT2, PELP1, CDK1, CS, DHFR,
LRRC4B, ELAVL3, ILF3, POP7, CRB2, STMN4, GTF3C4, AGRN, SEMA5B, GMPS, CACNG4, GTF2IP6, SKP2, CCNB1, C6orf118, ROBO3, TKT, DNMT3B, MARCKSL1, NSG2, KIAA1549, MAP6, ADISSP, LRATD2, CAD
